# hoxa5

Organism: Homo sapiens
Source: Harmonizome dataset GeneRIF Biological Term Annotations
Set type: biological term
Association: gene-biological term associations from literature-supported statements describing functions of genes
Measurement: association by literature curation

homeobox A5. In vertebrates, the genes encoding the class of transcription factors called homeobox genes are found in clusters named A, B, C, and D on four separate chromosomes. Expression of these proteins is spatially and temporally regulated during embryonic development. This gene is part of the A cluster on chromosome 7 and encodes a DNA-binding transcription factor which may regulate gene expression, morphogenesis, and differentiation. Methylation of this gene may result in the loss of its expression and, since the encoded protein upregulates the tumor suppressor p53, this protein may play an important role in tumorigenesis. [provided by RefSeq, Jul 2008] (NCBI Entrez Gene Database, 3202)

Genes (15):
- AR (androgen receptor)
- BRCA1 (BRCA1 DNA repair associated)
- CASP2 (caspase 2)
- CASP8 (caspase 8)
- ELAVL1 (ELAV like RNA binding protein 1)
- HOXA4 (homeobox A4)
- HOXA5 (homeobox A5)
- HOXB4 (homeobox B4)
- HOXD3 (homeobox D3)
- MEOX2 (mesenchyme homeobox 2)
- MIR130A (microRNA 130a)
- MLH1 (mutL homolog 1)
- RARB (retinoic acid receptor beta)
- RASSF1 (Ras association domain family member 1)
- TWIST1 (twist family bHLH transcription factor 1)
